RH28
Homo sapiens, Harmonizome dataset DepMap CRISPR Gene Dependency

Alveolar Rhabdomyosarcoma cell line (Cancer Dependency Map)

Link: https://depmap.org/portal/cell_line/ACH-001740
Set type: cell line
Association: gene-cell line associations by sensitivity of cell line to gene knockdown
Measurement: relative cell proliferation

Genes (908):
SOX8, MYOG, DLL1, CUX1, SCIMP, CD200R1, SPRY2, ZBTB21, LIPG, QPCT, TTL, CCSAP, MYOD1, CA11, TNKS, TFAP2B, PAX3, B4GALT1, ZBTB18, TTC38, UBE2R2, BSPRY, PCED1A, CDH9, TAOK1,
IGFBPL1, POLL, CCDC50, ARHGAP21, PHF14, SMARCAL1, CDHR2, HDAC2, LRRC40, NF2, RAD51AP2, CAMK1D, OLIG2, RNF43, APOBEC3H, QKI, HSD17B14, FGF7, WWOX, GPR85, VPREB1, CTDSP1, OR2AG1, GPR101, WDR45B,
FIGNL1, PITX2, SLC25A37, FIRRM, SCN9A, ZFP90, KRT38, PCDHA11, PFN2, TCF12, DLGAP2, USP53, FBXW7, KIAA0408, KIRREL1, PCDH15, PAG1, FOXO1, MAGI1, CPE, FOXK2, LIPM, ZNF829, NPR3, ESD,
OR2T4, PCYT1B, DNTT, GYPE, CRISP1, ZNF804A, AMOTL2, ANK1, ZNF467, AGT, FRMD5, TP53AIP1, ZSCAN23, APOBEC3B, NUDT12, ATG4C, RPS6KC1, ZNF75A, MARCHF3, NBEA, TPRN, DNAAF9, IL21, COL21A1, OR5P3,
KCNJ13, SEMG1, CCDC15, EDN2, BTRC, PLEKHJ1, VWA3A, ZDHHC14, SPG11, ERBB4, SMURF2, FEZF1, IL15RA, PRDM6, AKAP19, OAS3, HS6ST2, KRTAP4-4, MYCN, RALGAPB, AGTRAP, FGFBP3, TARBP1, SLC5A8, PGPEP1L,
WRAP73, MTA1, GALNT2, RBM24, SLC12A9, FAM86B2, INVS, FCSK, FBXO28, CRTAP, SYNGR2, SMAD9, OR56A1, CUTA, IDH1, NR5A1, GSTZ1, RASGRF2, AFMID, CILP, MSL2, NRN1L, LEPROT, SLC16A12, RAB3A,
DUSP19, TANGO2, MSRB1, AADAT, CDH19, TTPA, RPS6KA3, VIL1, DEFB113, PTCHD1, JSRP1, PPP4R3B, NEB, LRRC41, ICAM4, OR52W1, NAGLU, PLIN4, PRR4, COMMD6, IGSF6, C1QL4, EYA1, CRISP3, ATP6V1G2,
CD99L2, ACSM5, HOXC9, STAB1, SRSF5, KRTAP3-3, ZNF695, MLANA, AHNAK2, CLCN1, TCTN2, TRIM6, LPCAT4, CCDC24, PGRMC2, PTGR3, CHD2, BMP10, ADAMTS6, ZMYND12, SLCO2A1, BMP6, FKBP7, RHAG, CDK8,
TMEM259, MB21D2, PPP4R3A, PIWIL3, SLC25A23, SCAI, CNOT10, CR2, TAF4B, FAM162A, CPB2, RGMA, ADGRV1, NCOA1, ATP6V0A1, CHD3, UBE2QL1, TPRG1, IQCN, U2AF1L4, KLHL40, NRN1, NETO1, CNKSR3, CTSB,
GPR137C, TMEM218, OR8J1, KCNK2, CBLB, FLNC, HDAC10, ZBTB47, SIX1, DBP, ZNF850, PTPRG, PUM1, GUCA1B, PBOV1, ASAP1, GCSAML, ADH7, NCF1, SVOPL, HINT3, CAMK2N1, FGF8, SIVA1, N4BP2L2,
GAL3ST3, DCAKD, DUSP7, USP20, ZSCAN20, PRSS48, LYPD6, SYNGR1, IRS1, LRRN2, SRARP, SPICE1, KIF3C, SLC22A13, MOGAT1, IDO1, MPHOSPH9, FAM216A, ADAMTS8, GBX2, FDFT1, DEFB114, OCA2, PAGE2, ANKRD17,
OR1E1, RAB5A, UGT1A8, PRDM9, MGAT5, DNAAF5, ADGRB3, PLCG1, PABPC4, MRI1, SLC48A1, CAMKK1, ZBED6, PGBD2, SPP2, FSTL5, CPA2, PLAAT2, ERN1, BMPR2, TFAP2E, ZSWIM6, CSF3, POSTN, R3HCC1L,
VAX1, UBE2E3, ZBTB8A, JOSD2, PLSCR5, STMP1, KANK2, PRKCA, MSI2, OR2T35, GFOD2, CHD9, FGL1, DUSP15, JPT2, ARHGAP12, ANKH, CELF2, RASA2, OR6C2, SP4, ATP6V0E1, GGCX, WWP2, ZNF785,
CCND2, FOSB, UPK1B, ZNF491, ATRX, ASIC2, MYOM1, KRT9, BCHE, TTC21B, B3GLCT, OR4D11, OR9G4, HDAC9, HSPH1, DGKB, BBS7, KCNC2, CAMK2A, OR13A1, GLIPR1, CEP95, B4GALT2, MS4A4A, SMOC1,
FOXL2, CLCN6, PTOV1, PUDP, CSNK1G1, SLAMF8, SLC35A1, LPCAT3, HLX, SLC25A41, ANXA3, LTN1, GPATCH2, ITGAX, PCGF6, ACACB, AMER2, ZNF425, OASL, PCGF1, NACC2, GNB5, FANCF, WDR76, SCD5,
ZCCHC24, C1QTNF9, FOXR2, CFAP100, CLTCL1, SLC4A3, RCHY1, A2M, VSX1, MAT1A, SPAG6, TUBB6, PKIA, RNF213, DBI, MTMR7, WASF2, PKN3, TOMM40L, MLLT11, XPR1, HIF1AN, PAQR5, ZNF707, CFAP44,
OPN1LW, SLC37A2, PRMT8, ADAMTSL1, XKR9, SMIM1, CEP170, IGFALS, PRDM5, AGPAT2, UBE2Q1, CELA3A, CPO, VAX2, HDGFL2, MDH1B, ADAMTS3, NIBAN3, CFAP157, MPDZ, CCNY, ZNF211, CD70, TNFSF14, OR6C75,
ULK3, KRTAP19-6, TES, CLDN15, GZMB, TUSC2, PTPN12, PLAC8L1, CRYAB, GADD45B, ACCS, FYCO1, OR2T2, DRD2, PIH1D2, NTPCR, CMTM1, TSPAN13, WTIP, CARD8, ARHGEF33, FANCE, TMCO4, VPS8, PAPPA,
DHX32, SECISBP2L, TUBA1A, FMO2, DYNLT4, RAB11A, BCL2L13, PDHB, CDS1, CEP19, HAS3, ETFRF1, VIM, ARV1, ASIC1, NCR3LG1, MAP3K10, SAFB, EMX2, REPIN1, MORC3, OSCP1, OR5M3, MS4A6A, PPP1R35,
RBBP9, UQCR11, NUP210, FSCB, PCDHGA10, QRICH1, CATSPER1, CTXN1, REEP5, AMBRA1, IFNL1, CMTM3, CCDC62, ACSL5, TTLL4, ATP2C1, IL4I1, SLC25A43, SRRD, GTF3C6, METTL26, SPMIP9, KLF7, POU6F1, NT5C2,
OR52M1, CD38, C2CD2L, TCF7L1, TTC13, MAP3K6, STEEP1, ALKBH5, LPGAT1, CATSPERE, PRAMEF2, PCDHGC5, DFFB, CDK16, MEDAG, CENPX, SCUBE1, PRDM12, DUSP8, TRPM5, SLC22A2, RMDN2, ITIH3, SULF1, BAIAP2,
ZBTB7C, PDHA1, SUSD1, ZNF486, NEDD4, SLC66A3, PI16, SELENOH, MPC2, ARK2N, FBLN2, PDCD10, AKAIN1, SDCCAG8, BRICD5, TAS2R31, DAW1, LGALS14, IRF2BP1, SLC10A5, DHRS7B, CPS1, TTC22, TWF2, EDF1,
ZEB2, KCTD5, OR5H15, STEAP2, GRM7, IL1RAP, SIK1, EXPH5, CUBN, CREB1, NCDN, STOML2, GSTM5, DMBT1, PNPLA8, RBM5, METTL21A, ASS1, EIF4ENIF1, CDC20B, TREML1, BCL7B, ZNF568, STS, DYNLL2,
MUS81, RAP2B, TM6SF1, CST6, ACSM1, IL17RD, SCRN3, IQUB, NOAZFP, ZKSCAN3, SOFU1, UCN3, STRC, MEST, NCOA3, CATSPER4, ATG2B, USP15, ANO4, NT5DC2, LIN54, OR5M11, TNFRSF21, TJP2, RSPH1,
FAM124B, TIGD4, CLEC4G, RBM20, ZFYVE28, LCN8, DPYD, OR9A4, PLIN3, RHOC, AP5M1, SGTA, AVPR2, KCNMB3, OR2T27, PLA2G6, RHOU, LVRN, SNX32, NUTM2F, ACSM2B, KRTAP19-2, RTN4, PARD3B, GRXCR2,
ZNF41, KIF22, MAGED2, LDAF1, IKBIP, OR14A16, MAN2B1, DMRTC2, MPV17, SSUH2, SETD5, CACFD1, NOD2, FAM3C, STARD10, RING1, C19orf81, OR2T6, HES4, STX2, PHC1, DAZAP1, KCNE3, HOXA4, CCDC17,
VMA21, OR8B3, CRX, NACAD, TRIM55, PAK5, RNF17, C6orf52, ANKRD52, RPE65, CD86, SCAMP4, RALBP1, PCDHAC1, MEIG1, SLC9A4, FGA, ADCY2, AKR7A3, CD164L2, INSIG2, PRDX2, ME1, FBXO30, SUCLG2,
LHFPL6, YIPF7, MMGT1, ZNF623, MIIP, MAPKBP1, LYRM2, FOXF1, ZFYVE16, MMP15, S100A10, FAM25A, CPA3, PHF10, QTRT1, SSTR5, WNT8B, TMEM254, PANK2, IFNA7, AKAP3, SLIT1, PPP1R42, OR5M1, NDUFS3,
ALPG, BRD1, HYI, SEMA3A, TDG, C3, FAM185A, TAS2R50, LYL1, TAOK2, FANCM, SCML1, OR8K5, CYBRD1, SLC25A29, KATNBL1, WDR72, RNASE1, GJC3, FAM20A, SPMIP10, MAGI2, SELENON, LRRD1, IGFL4,
DAXX, OTOF, SLC38A2, DYNC2H1, HS1BP3, ATP13A4, REXO5, SPPL2A, ABCC12, PTAR1, IDS, TMEM160, CNTN1, PSG5, FAM216B, TDRD7, DEFB132, LRBA, GPR3, TCF3, CDKN1A, GOPC, MED15, PMS1, CFAP184,
SP2, INHBE, FZR1, RDH5, CLPP, GSTA5, TMC4, AIPL1, MAP4, PKD2L1, METRN, VEGFD, ZNF10, KAT7, HPX, KRTAP4-3, UBD, ASB3, DRG1, AOC3, PSAPL1, CPA4, PLA2G4D, LAMB3, TRIB2,
COG6, TMEM192, IP6K2, CACNG2, CD9, MEX3A, FAM47C, CCDC167, TUBB2B, KIFC2, CMIP, CTNNB1, CARD14, YBX3, SLC25A22, FBN3, CS, KYAT1, MCCC2, PHKB, KCNA3, WWC2, IFRD1, RANBP17, SLC30A9,
PIRT, ASCC3, SMPDL3A, RGS11, SETD3, PPIH, OR10A7, OR5W2, SWSAP1, GATAD2A, MMP21, RAD23B, HOXC10, GLRX3, WEE2, OXR1, SLC5A10, PRMT2, GASK1B, LRRC34, DBX2, ATP5IF1, HOXB5, SKIL, SELENOS,
C11orf71, NEDD4L, EFCAB11, DEK, CKLF, ACTA1, SCUBE3, PAPLN, FGR, RNF150, ASPSCR1, UCHL5, DOP1A, TAS2R46, ARPC5L, KHSRP, ANKRA2, ANAPC13, ACBD6, ADNP, USP31, TDRKH, CYP26A1, LZTS3, SERPINB4,
SRD5A3, LMBRD1, RNF34, LARP6, PSMB11, ASPA, DISP1, HIPK3, SNX25, VPS13B, OPTC, ASB14, RUFY3, CLEC10A, BMAL1, CCDC81, MAMLD1, ZNF517, C19orf44, CFP, GPR87, TAX1BP3, FBXO45, DCLK1, OR56B1,
TKTL2, GUCY1A1, LHFPL2, STAMBPL1, MYOZ1, STIMATE, CCNC, AKIRIN1, ARHGAP36, CCNL2, TBC1D22B, PDF, WFS1, KIR3DL3, SLC39A8, MST1R, TUBB3, LTK, ADAM12, MYOF, SDR9C7, TEDC2, HAVCR1, SYNRG, CDH17,
GYG1, OR5J2, TPH2, BCAS3, MINAR1, GJB7, SLC16A4, ITIH2
